CDX4 (caudal type homeobox 4)
Homo sapiens, TransmiR v3, ChIP-seq

Level 1: binding at a predicted promoter (3):
- hsa-mir-10396a
- hsa-mir-12136
- hsa-mir-3648-2
